Organism: Canis lupus familiaris
Source: Gene Ontology annotations
Aspect: molecular function
Evidence codes: IBA biological aspect of ancestor; IEA electronic annotation

Genes annotated directly (2):
- CCNH (cyclin H): contributes to, IEA
- TAF1 (TATA-box binding protein associated factor 1): enables, IEA; IBA

Genes annotated directly: contributes to, IBA; IEA | enables, IEA (5):
TAF10, TAF4, TAF5, TAF6, TAF7

Genes annotated directly: enables, IEA (10):
- SNAPC4 (small nuclear RNA activating complex polypeptide 4)
- TAF2 (TATA-box binding protein associated factor 2)
- PRRX1 (paired related homeobox 1)
- SNAPC2 (small nuclear RNA activating complex polypeptide 2)
- TAF6L (TATA-box binding protein associated factor 6 like)
- GTF2E1
- SNAPC5 (small nuclear RNA activating complex polypeptide 5)
- TAF5L (TATA-box binding protein associated factor 5 like)
- GTF2A1
- TAF7L (TATA-box binding protein associated factor 7 like)

Genes annotated directly: enables, IBA; IEA (8):
- DR1 (down-regulator of transcription 1)
- DRAP1 (DR1 associated protein 1)
- GTF2B
- GTF2E2
- GTF2F1
- GTF2H3
- GTF2H4
- TBP (TATA-box binding protein)

Genes annotated directly: contributes to, IBA | enables, IEA (6):
- A0A8I3NBW8
- TAF4B (TATA-box binding protein associated factor 4b)
- TAF11 (TATA-box binding protein associated factor 11)
- A0A8I3RZF2
- TAF9B (TATA-box binding protein associated factor 9b)
- TAF9 (TATA-box binding protein associated factor 9)

Genes annotated directly: enables, IBA (4):
- BRF2
- TBPL2 (TATA-box binding protein like 2)
- A0A8I3PF49
- LOC478089

GO term: RNA polymerase II general transcription initiation factor activity
A general transcription initiation factor activity that contributes to transcription start site selection and transcription initiation of genes transcribed by RNA polymerase II. The general transcription factors for RNA polymerase II include TFIIB, TFIID, TFIIE, TFIIF, TFIIH and TATA-binding protein (TBP). In most species, RNA polymerase II transcribes all messenger RNAs (mRNAs), most untranslated regulatory RNAs, the majority of the snoRNAs, four of the five snRNAs (U1, U2, U4, and U5), and other small noncoding RNAs. For some small RNAs there is variability between species as to whether it is transcribed by RNA polymerase II or RNA polymerase III. However there are also rare exceptions, such as Trypanosoma brucei, where RNA polymerase I transcribes certain mRNAs in addition to its normal role in rRNA transcription.
Identifier: GO:0016251
Synonyms: basal RNA polymerase II transcription factor activity; general RNA polymerase II transcription factor activity; GTF2 activity
Parent terms: is a general transcription initiation factor activity
